dol-P-Man:Man(3)GlcN-acyl-PI alpha-1,2-mannosyltransferase activity
Drosophila melanogaster, Gene Ontology annotations

Catalysis of the transfer of an alpha-D-mannosyl residue from dolichol-P-mannose to Man(3)-GlcN-acyl-PI, forming an alpha-(1->2)-D-mannosyl-D-mannose linkage. This transfers a fourth mannose to the GPI precursor, which is only present in some organisms/cell types.

Identifier: GO:0120565
Synonyms: glycosylphosphatidylinositol-mannosyltransferase IV activity; GPI-MT-IV activity
Parent terms: is a alpha-1,2-mannosyltransferase activity; is a GPI mannosyltransferase activity
Aspect: molecular function
Evidence codes: ISS sequence or structural similarity

Genes annotated directly (1):
- PIG-Z (Phosphatidylinositol glycan anchor biosynthesis class Z): enables, ISS
